Relations of Homo sapiens CNTROB in curated interaction databases, through Pathway Commons

CNTROB interacts with ACBD5 (BioGRID) [PMID 34079125]; ADSL (IntAct/BioGRID) [PMID 26638075]; AGPS (BioGRID) [PMID 34079125]; ALMS1 (IntAct/BioGRID) [PMID 26638075]; AMOT (IntAct/BioGRID) [PMID 24255178, 34079125]; ANAPC2 (BioGRID) [PMID 34079125]; APEX1 (BioGRID) [PMID 28986522]; APTX (IntAct/BioGRID/HPRD) [PMID 16713569]; ARCN1 (IntAct/BioGRID) [PMID 26496610]; ATP5MF (BioGRID) [PMID 26496610]; AURKA (IntAct/BioGRID) [PMID 26638075]; BANF1 (IntAct/BioGRID) [PMID 26638075]; BORCS6 (BioGRID) [PMID 34079125]; BRD1 (IntAct/BioGRID) [PMID 26496610]; BSN (IntAct/BioGRID) [PMID 26638075]; BTF3 (IntAct/BioGRID) [PMID 26638075]; CAD (IntAct) [PMID 35709258]; CALU (IntAct/BioGRID) [PMID 26496610]; CCDC14 (BioGRID) [PMID 24613305]; CCDC85C (IntAct/BioGRID) [PMID 26638075]; CCDC88A (IntAct) [PMID 35709258]; CCN1 (IntAct/BioGRID) [PMID 26496610]; CCP110 (BioGRID) [PMID 29440264]; CDC14A (IntAct/BioGRID) [PMID 27880917]; CDC73 (IntAct/BioGRID) [PMID 26496610].
CNTROB interacts with CDK2 (IntAct/BioGRID) [PMID 26496610]; CENPX (IntAct/BioGRID) [PMID 26496610]; CEP120 (IntAct/BioGRID) [PMID 26638075]; CEP128 (IntAct/BioGRID) [PMID 26638075]; CEP135 (BioGRID) [PMID 34079125]; CEP192 (IntAct/BioGRID) [PMID 26638075]; CEP63 (IntAct) [PMID 35709258]; CEP85 (IntAct/BioGRID) [PMID 26638075]; CIP2A (IntAct/BioGRID) [PMID 26638075]; CKB (IntAct/BioGRID) [PMID 26638075]; CNOT1 (IntAct/BioGRID) [PMID 26638075]; CNOT10 (IntAct/BioGRID) [PMID 26638075]; CNOT11 (IntAct/BioGRID) [PMID 26638075]; CNOT3 (IntAct/BioGRID) [PMID 26638075]; CNOT7 (IntAct/BioGRID) [PMID 26638075]; CNOT9 (IntAct/BioGRID) [PMID 26638075, 29395067]; COASY (IntAct/BioGRID) [PMID 25416956, 33961781]; CROCC (IntAct) [PMID 35709258]; CWF19L2 (IntAct/BioGRID) [PMID 32296183]; CYLD (IntAct/BioGRID) [PMID 26638075]; DAPK1 (IntAct/BioGRID) [PMID 29513927]; DCD (IntAct) [PMID 35709258]; DCP1A (BioGRID) [PMID 29395067]; DCTN2 (BioGRID) [PMID 34079125]; DDX54 (IntAct/BioGRID) [PMID 26638075].
CNTROB interacts with DLAT (IntAct) [PMID 35709258]; DNAJC8 (IntAct/BioGRID) [PMID 26496610]; DSP (IntAct/BioGRID) [PMID 26638075]; DUSP29 (IntAct/BioGRID) [PMID 32296183]; ECH1 (IntAct/BioGRID) [PMID 26638075]; EIF4G1 (IntAct/BioGRID) [PMID 26496610]; ELOA (IntAct/BioGRID) [PMID 32296183]; EME1 (IntAct/BioGRID) [PMID 26496610]; EPM2AIP1 (IntAct/BioGRID) [PMID 32296183]; EPPK1 (IntAct/BioGRID) [PMID 26638075]; EXOC4 (IntAct/BioGRID) [PMID 26638075]; EZH2 (BioGRID) [PMID 27634302]; FAM83H (IntAct/BioGRID) [PMID 26638075]; FANCD2 (IntAct/BioGRID) [PMID 26496610]; FERMT2 (IntAct/BioGRID) [PMID 26638075]; GARRE1 (BioGRID) [PMID 29395067]; GIGYF1 (IntAct/BioGRID) [PMID 26638075]; GOLGA3 (IntAct/BioGRID) [PMID 26496610]; GSK3A (IntAct/BioGRID) [PMID 30824926]; HMGXB4 (IntAct/BioGRID) [PMID 26496610]; HOOK2 (IntAct) [PMID 34882091]; INA (IntAct/BioGRID) [PMID 26638075, 35709258]; KANK2 (IntAct/BioGRID) [PMID 26638075]; KIAA1217 (IntAct/BioGRID) [PMID 26638075]; KIAA1671 (IntAct/BioGRID) [PMID 26638075].
CNTROB interacts with KIF14 (IntAct/BioGRID) [PMID 26638075]; KRT18 (BioGRID) [PMID 34079125]; KRT19 (BioGRID) [PMID 34079125]; KRT8 (BioGRID) [PMID 34079125]; LATS1 (IntAct/BioGRID) [PMID 24255178, 34079125]; LATS2 (BioGRID) [PMID 24255178]; LIMD1 (IntAct/BioGRID) [PMID 26638075]; LRRC49 (IntAct/BioGRID) [PMID 26638075]; LUZP1 (IntAct/BioGRID) [PMID 26638075]; LYST (BioGRID/HPRD) [PMID 11984006]; LZTS2 (BioGRID) [PMID 29395067]; MAP3K4 (IntAct/BioGRID) [PMID 26496610]; MB21D2 (IntAct/BioGRID) [PMID 26638075]; MCRS1 (IntAct/BioGRID) [PMID 32296183]; MED11 (IntAct/BioGRID) [PMID 26496610]; MED4 (IntAct/BioGRID) [PMID 25281560]; MOCOS (IntAct/BioGRID) [PMID 26496610]; MPHOSPH9 (IntAct/BioGRID) [PMID 26638075]; MRPL33 (IntAct/BioGRID) [PMID 26496610]; MSL1 (IntAct/BioGRID) [PMID 26496610]; MTPN (IntAct/BioGRID) [PMID 26638075]; MYH10 (IntAct) [PMID 35709258]; NBEAL1 (IntAct/BioGRID) [PMID 26496610]; NCKAP5L (IntAct/BioGRID) [PMID 26638075]; NCKIPSD (IntAct/BioGRID) [PMID 26638075].
CNTROB interacts with NDC80 (BioGRID) [PMID 34079125]; NDUFA8 (IntAct/BioGRID) [PMID 26496610]; NEDD1 (IntAct/BioGRID) [PMID 26638075]; NEURL4 (IntAct) [PMID 22441691]; NME7 (IntAct/BioGRID) [PMID 26638075]; NSA2 (IntAct/BioGRID) [PMID 26638075]; NUP88 (IntAct/BioGRID) [PMID 26638075]; OFD1 (IntAct/BioGRID) [PMID 26638075]; PALLD (IntAct/BioGRID) [PMID 26638075]; PCM1 (BioGRID) [PMID 34079125]; PDCD2L (IntAct/BioGRID) [PMID 26638075]; PDCD6IP (IntAct/BioGRID) [PMID 26496610]; PELI1 (IntAct/BioGRID) [PMID 32296183]; PEX14 (BioGRID) [PMID 34079125]; PHIP (IntAct/BioGRID) [PMID 26638075]; PIGS (IntAct/BioGRID) [PMID 26496610]; PLK1 (IntAct/BioGRID) [PMID 26638075]; PLXNA3 (IntAct/BioGRID) [PMID 26496610]; PNKP (IntAct/BioGRID) [PMID 32296183]; PPFIA1 (IntAct) [PMID 35709258]; PRDX2 (IntAct) [PMID 35709258]; PRMT3 (IntAct/BioGRID) [PMID 26638075]; PTEN (BioGRID) [PMID 30631154]; PXN (BIND/BioGRID) [PMID 15163412, 34079125]; RAB18 (IntAct/BioGRID) [PMID 26638075].
CNTROB interacts with RAB2A (IntAct/BioGRID) [PMID 26638075]; RAB35 (IntAct/BioGRID) [PMID 26638075]; RAD23A (IntAct/BioGRID) [PMID 32296183]; RET (BioGRID) [PMID 34079125]; RPL10 (IntAct/BioGRID) [PMID 26496610]; RSPH14 (IntAct/BioGRID) [PMID 32296183]; RTN4IP1 (IntAct/BioGRID) [PMID 26496610]; S100B (BioGRID) [PMID 33961781]; SASS6 (BioGRID) [PMID 34079125]; SAV1 (IntAct/BioGRID) [PMID 24255178]; SCYL2 (IntAct/BioGRID) [PMID 26638075]; SEPTIN10 (BioGRID) [PMID 34079125]; SETX (IntAct/BioGRID) [PMID 26496610]; SLMAP (IntAct/BioGRID) [PMID 24255178]; SMAP2 (IntAct/BioGRID) [PMID 26638075]; SMARCA2 (IntAct/BioGRID) [PMID 21653829]; SMG9 (IntAct/BioGRID) [PMID 26638075]; SNAP47 (IntAct/BioGRID) [PMID 26638075]; SNU13 (IntAct/BioGRID) [PMID 26638075]; SPATA2 (IntAct/BioGRID) [PMID 26638075]; SSRP1 (IntAct/BioGRID) [PMID 26638075]; STIL (BioGRID) [PMID 34079125]; STXBP4 (IntAct/BioGRID) [PMID 26638075]; SUPT16H (IntAct/BioGRID) [PMID 26638075]; SYNE3 (BioGRID) [PMID 34079125].
CNTROB interacts with SYT6 (IntAct/BioGRID) [PMID 32296183]; TAB1 (IntAct/BioGRID) [PMID 26638075]; TAB2 (IntAct/BioGRID) [PMID 26638075]; TBK1 (IntAct/BioGRID) [PMID 26638075]; TCEA2 (IntAct/BioGRID) [PMID 32296183]; TCHP (IntAct/BioGRID) [PMID 26638075]; TNRC6A (IntAct/BioGRID) [PMID 26638075, 29395067]; TNRC6B (IntAct/BioGRID) [PMID 26638075, 29395067]; TNRC6C (IntAct/BioGRID) [PMID 26638075, 29395067]; TOP3B (BioGRID) [PMID 35748872]; TP53BP2 (IntAct/BioGRID) [PMID 26638075]; TPGS1 (IntAct/BioGRID) [PMID 26638075]; TRIM21 (IntAct) [PMID 35709258]; TRIM37 (IntAct/BioGRID) [PMID 26638075, 32908313, 33983387]; TRIM62 (IntAct/BioGRID) [PMID 26638075]; TRIP6 (IntAct/BioGRID) [PMID 26638075]; TSC1 (IntAct/BioGRID) [PMID 21653829]; TSHZ2 (IntAct/BioGRID) [PMID 32296183]; TTC23 (IntAct/BioGRID) [PMID 25416956]; TTF2 (IntAct/BioGRID) [PMID 26638075]; TTK (IntAct/BioGRID) [PMID 26638075]; WRAP53 (IntAct/BioGRID) [PMID 26496610]; XPO1 (BioGRID) [PMID 26673895]; ZNF326 (IntAct/BioGRID) [PMID 26638075]; ZNF800 (IntAct/BioGRID) [PMID 26496610].
CNTROB interacts with ZYX (IntAct/BioGRID) [PMID 26496610].